Organism: Homo sapiens
Source: miEAA, miRPathDB GO Biological process mature

microRNAs (4):
hsa-miR-138-5p, hsa-miR-26b-5p, hsa-miR-125b-5p, hsa-miR-1-3p

microRNA set: cellular response to vitamin
